GO term: interleukin-27 receptor activity
Species: Xenopus tropicalis
Database: Gene Ontology annotations
Description: Combining with interleukin-27 and transmitting the signal from one side of the membrane to the other to initiate a change in cell activity.
Identifier: GO:0045509
Synonyms: IL-27 receptor activity; IL-27R
Parent terms: is a interleukin-17 receptor activity
Aspect: molecular function
Evidence codes: IBA biological aspect of ancestor

Genes annotated directly (2):
- il27ra (interleukin 27 receptor subunit alpha): enables, IBA
- il23r (interleukin 23 receptor): enables, IBA
